Disease: microvillus inclusion disease
Species: Homo sapiens
Database: Alliance of Genome Resources disease annotations
Description: A congenital diarrhea characterized by onset of intractable life-threatening watery diarrhea during infancy, lack of microvilli on the surface of enterocytes and occurrence of intracellular vacuolar structures containing microvilli that has material basis in homozygous or compound heterozygous mutation in the MYO5B gene on chromosome 18q21.
Identifier: DOID:0060775
Synonyms: congenital familial protracted diarrhea with enterocyte brush-border abnormalities; congenital microvillous atrophy; congenital microvillus atrophy; Davidson disease; DIAR2; diarrhea 2 with microvillus atrophy
Parent terms: is a autosomal recessive disease; is a congenital diarrhea; is a glycoproteinosis; is a Malabsorption Syndromes
Evidence codes: IAGP association of genotype and phenotype; IEA electronic annotation

Associated genes (3):
- MYO5A (myosin VA): implicated via orthology, IEA based on MYO4 (Sce)
- CDC42 (cell division cycle 42): implicated via orthology, IEA based on Cdc42 (Mmu)
- MYO5B (myosin VB): implicated via orthology, IEA based on MYO4 (Sce), Myo5b (Mmu), myo5b (Dre) | implicated, IAGP
